Phenotype: resistance to chemicals: decreased (chlorpropham)
Species: Saccharomyces cerevisiae S288C
Database: Saccharomyces Genome Database phenotype annotations
Parent terms: is a resistance to chemicals: decreased

Genes whose perturbation gives this phenotype (6):
- DUF1 (Duf1p): null, large-scale survey PMID:10407277
- IES2 (Ies2p): null, large-scale survey PMID:10407277
- RTT101 (cullin RTT101): null, large-scale survey PMID:10407277
- RTT106 (Rtt106p): null, large-scale survey PMID:10407277
- SWD3 (Swd3p): null, large-scale survey PMID:10407277
- ZAP1 (Zap1p): null, large-scale survey PMID:10407277
